common variable immunodeficiency 5
Rattus norvegicus, Rat Genome Database disease ontology annotations

A common variable immunodeficiency that has material basis in homozygous mutation in the CD20 gene (MS4A1) on chromosome 11q13.

Identifier: DOID:0081148
Synonyms: antibody deficiency due to CD20 defect; CVID5; MS4A1-RELATED CONDITION
Parent terms: is a autosomal recessive disease; is a common variable immunodeficiency
Evidence codes: ISO sequence orthology

Genes annotated directly (1):
- Ms4a1 (membrane spanning 4-domains A1): ISO from OMIM; ISO from ClinVar PMID:25741868
